glyburide pharmacodynamics pathway
Rattus norvegicus, Rat Genome Database Pathway Ontology annotations

The pathway of glyburide-target interaction and of the biochemical or physiological responses to drug. The drug is used in the treatment of type 2 diabetes mellitus. Glyburide is also known as glibenclamide. Genetic variations can cause differences in the response of the organism to the drug.

Identifier: PW:0002011
Parent terms: is a glyburide drug pathway
Evidence codes: ISO sequence orthology

Genes annotated directly: ISO from SMPDB (6):
Abcc8, Cacna2d2, Cacnb1, Slc2a2, Ins2, Cacna1a
